Tamias quadrivittatus: curated Gene Ontology annotations
Source: UniProt-GOA
Evidence codes: ISS sequence or structural similarity

mitochondrial inner membrane (cellular component, GO:0005743)
- MT-CYB (Cytochrome b): located in, ISS
